Organism: Macaca mulatta
Source: Gene Ontology annotations
Aspect: biological process
Evidence codes: IBA biological aspect of ancestor

Genes annotated directly (1):
- INPP5D (inositol polyphosphate-5-phosphatase D): involved in, IBA

GO term: negative regulation of neutrophil differentiation
Any process that stops, prevents, or reduces the frequency, rate or extent of neutrophil differentiation.
Identifier: GO:0045659
Synonyms: down regulation of neutrophil differentiation; down-regulation of neutrophil differentiation; downregulation of neutrophil differentiation
Parent terms: is a negative regulation of granulocyte differentiation; is a regulation of neutrophil differentiation
Regulates: negatively regulates neutrophil differentiation
